Natrinema altunense JCM 12890: curated Gene Ontology annotations
Source: UniProt-GOA
Evidence codes: IDA direct assay

cell-cell fusion (biological process, GO:0140253)
- fsx1 (Fusexin 1): involved in, IDA PMID:35794124
